Organism: Homo sapiens
Source: Enrichr library lncHUB lncRNA Co-Expression
Set type: genes whose expression correlates most with the named gene across public RNA-seq samples
Resource: https://amp.pharm.mssm.edu/lnchub/

Genes (100):
A2ML1, AQP8, B3GNT8, BEST2, BEST4, BTNL3, BTNL8, CA1, CA4, CA7, CAPN14, CASP5, CASP7, CEACAM1, CEACAM7, CHP2, CIMAP2, CLCA4, CNFN, COXFA4L3, CRCT1, CRNN, CRYBG2, CSTA, CSTB,
CXCR2, CYSRT1, DENND2C, DHRS11, DHRS9, EMP1, ENDOU, ETHE1, EVPL, FUT3, GBP6, GGT6, GPA33, GUCA2A, GUCA2B, IL1RN, IL36A, ISX, KLF4, KLK13, KRT13, KRT20, KRT4, KRT78, LRRC19,
LYPD8, MAB21L3, MALL, MEP1A, MIER3, MS4A12, MUC21, MUC22, MXD1, NCCRP1, NIPAL1, NXPE1, NXPE4, OTOP2, PHLPP2, PIGZ, PITX1, PLAC8, PPL, PRSS27, PTK6, RAET1E, RHCG, RNF222, RNF225,
SCEL, SDCBP2, SLC26A2, SLC26A3, SLC51B, SPINK5, SPRR3, SULT1B1, TGM3, TMEM236, TMEM238L, TMIGD1, TMPRSS11A, TMPRSS11B, TMPRSS11E, TMPRSS11F, TRPM6, TTC22, TUBAL3, UGT2B17, VPS4B, VSIG10L, ZG16, ZNF185, ZNF575

Gene list: CLCA4-AS1
